# head and neck cancer

Organism: Homo sapiens
Source: DISEASES (Jensen lab), knowledge channel; confidence from 1 to 5

An organ system cancer that arises in the head or neck region. This region includes the nasal cavity, sinuses, lips, mouth, salivary glands, throat, or larynx.

Genes annotated directly: confidence 5, MedlinePlus (7):
- CDKN2A (cyclin dependent kinase inhibitor 2A)
- FAT1 (FAT atypical cadherin 1)
- HRAS (HRas proto-oncogene, GTPase)
- NOTCH1 (notch receptor 1)
- PIK3CA (phosphatidylinositol-4,5-bisphosphate 3-kinase catalytic subunit alpha)
- PTEN (phosphatase and tensin homolog)
- TP53 (tumor protein p53)

Identifier: DOID:11934
Synonyms: cancer of head and neck; head/neck neoplasm; head and neck malignant neoplasia; head and neck neoplasm; head and neck tumours; tumor of head and neck
Parent terms: is a organ system cancer; is a Head and Neck Neoplasms
Child terms with annotated genes: head and neck carcinoma (7)
